Gene list: mesomere 1
Species: Mus musculus
Database: Enrichr library Allen Brain Atlas
Set type: genes expressed above or below the brain average in a brain structure
Resource: http://www.brain-map.org/

Up-regulated or higher (301):
Tnfrsf11a Gins2 Tmem132c Dsg4 Adcy7 Lypd6b Sox14 Casp2 Cd3g SLFN12L LOC102723899 Mab21l1 Mzt1 Minpp1 Las1l Axin2 Catsperb Gpr141 Tmem154 Atm Ube2e1 Lef1 Adgrf4 Rtkn2 Cnot6
Agr3 Cdc25c Trim10 Wbp2nl Tes Srd5a1 Frem2 Phldb2 Serpina11 Nid1 Sp1 TRIM6-TRIM34 Taar6 Krt36 OR3A3 Haus7 Neurl2 Gbp2 Cidea Ttll10 Slc10a2 Or13j1 Dpy19l2 Naa50 Itga8
Rasgrp2 Ephx3 Tktl2 Crygd Yars2 Plac8l1 Mill2 Elmod2 Cldn7 Slc2a9 Nek8 Pkib Ovch2 Or4n5 Or6n1 Ankk1 Ccdc17 Icmt Ndufa1 Rptn Prpf4 Edn1 Rfx6 Mei1 Rnf144a
Fbxl7 Il1rl1 Ap1s2 Fat4 C9ORF9 Kat2b Otx2 Spopl Col1a1 Or9a2 Krtap15-1 C11ORF88 Atpsckmt Pigl Mmp27 LOC102723903 OR1S1 Ccl1 SLCO1B3 Pawr Krt81 Sema6a Neto2 Ugt3a1 Gnat2
Cecr2 OR1L6 Slc2a2 Chrna9 Xpnpep2 Apoh Tmbim4 Plscr5 Igfals Rag2 Fam89a Lipc Casp8 Cd83 Lct Plcxd3 Wfdc9 C2cd4c Lrrk1 Cxxc4 Prkd1 Cubn Mei4 Gabrr2 Fcgrt
Pdcl2 Hgd Ripor3 Nt5c2 Sh2d4a Ifna4 Ccin Or52d1 Birc3 Pigc Rdm1 Crybb2 Ubqln2 Cxcl2 Lcn9 Dydc1 Tpd52l1 C16ORF78 Tcf7l2 Adh4 Krt16 C2ORF61 Pfas Mthfs Zic3
Cyth4 Gpr33 Slc6a3 Slc67a1 Fam180a Or6s1 Cryba1 Traf4 Slc25a43 Gli3 Tceal7 Rnase12 Lamp3 Npnt Prss41 Itgad Slc25a29 Or10s1 Cib1 Yes1 Scarf2 Bcl10 Ddo HIST2H2BF CXORF23
Npm3 Gys2 Nkain3 Chrnb3 ZNF616 Ptchd3 Mpl Wdr73 Kel Lims2 Exd1 Lrrc3c Oplah ZNF726 Vezf1 Fam169a S100a6 Lrig3 Tmem129 Gabrr1 Adgrg6 Pigv Slco4c1 Adra2b Neurod4
Ciita Lrrc19 Rnase11 Or1b1 Lcn6 Acer3 Smpdl3b Cachd1 Txndc8 MRGPRX4 Prss27 Arhgap5 Zscan5b Amhr2 Cxcl5 Ube2t Nr1h3 Ramp1 Cplx3 Myocd Pcdh18 Nfkb2 Pkhd1 Cysltr2 Actn2
Rnf111 Zfpm2 Mrc1 Slc11a1 Cdh19 Tmem39a Dzip3 Angpt4 Ttn Nrk Ednra Tigd2 Vsig10l Samd11 Srpk3 Scgb3a2 Btn2a2 Vax1 Pfkfb1 Tlcd2 Ms4a3 Calcrl Klhl1 C19ORF40 Crygc
Rhbg Spo11 Krt6b Ephb1 En1 Fcrl1 Prkag3 Zfp467 Slc5a12 Tbc1d25 Elp4 Lctl Slc47a1 Actbl2 Ankrd44 Aldh1a1 Spink1 Hyal4 Aloxe3 ZNF558 Zfp689 Gipc2 Msr1 Kif6 Pex7
Sema3f Fancc ZNF566 Nek3 Or6a2 Rpl27 Gtf3a Pcdh7 Fam3b Irx2 Fam151b Asgr2 Cavin1 Or11h6 Slc6a20b Krt71 Gpr55 Cop1 Bnc2 Rab34 Anxa1 Smc4 Awat2 Atp7b Stx3
Ppp1r27

Down-regulated or lower (300):
Abcd4, Abhd12b, Abhd16a, Abhd2, Acads, Actn4, Adi1, Adm, Agfg2, Alkbh8, Als2, Ankmy2, Ap3s1, Arf3, Arhgdia, Arl4a, Armc8, Ascc2, Atp11b, Rad54l, Avpi1, Azin1, Bag2, Bbox1, Bbs7,
Bcl2l2, Bcl7c, Bcorl1, Bid, Brd3, C17ORF70, C19ORF43, C19ORF47, C19ORF60, C1ORF35, C21ORF59, C3ORF38, Cacng4, Cant1, Carm1, Cbr1, Cbx5, Cd8b1, Cdc34, Cdo1, Cdyl2, Cetn2, Cfap263, Cfap68, Clip4,
Cmpk1, Cnot1, Cnot6l, Col19a1, Col2a1, Comt, Coq8b, Cpsf3, Crh, Crim1, Crtc2, Csnk2a1, Csnk2b, Csrnp2, Ddah2, Dhcr7, Dhrs11, Dhrs7, Dlx1, Dnaja4, Dnajb4, Dpf2, Edf1, Eefsec, Egln2,
Egr4, Eif2b2, Eif2b4, Eif2s1, Eif4a3, Epm2aip1, Eps8l1, Ercc3, Ercc4, Evi2b, Exoc7, Exosc2, F2, Fam120a, Fam149b, Fam162a, Fbxo8, Fgd2, Fhad1, Fis1, Galnt11, Gba2, Gcc2, Glo1, Gls,
Gnao1, Gpr45, Gtf2h2, Gtf3c2, Gtf3c5, Guca1b, Hand1, Haus8, Heatr1, Hinfp, Hip1, Homer2, Hook3, Hrh3, Hsd17b10, Hsd17b13, Ikzf3, Ilf2, Ilkap, Ipo13, Isg15, ISY1-RAB43, Kash5, Kcnmb4, Kcnv2,
Kifc1, Klhl15, Klhl26, Kmt5c, Krt23, Kti12, Larp1, Lcmt1, Lgals12, Lig1, Lime1, Lman2l, Lmbrd1, Lmo7, Lrrc57, Manbal, Map3k11, Mapre1, Marco, Mcrs1, Med10, Mep1a, Mical2, Morn4, Mpnd,
Mrpl27, Mrps12, Mrps28, Mrps5, Mms19, Myh4, Myo5b, MZT2A, N4bp2l1, Nab1, Nab2, Nagk, Ncstn, Ndst1, Negr1, Nfxl1, Nhp2, Nmb, Nol11, Nol3, Npy2r, Nr2f6, Nsun5, Nucb2, Olfml2b,
Oma1, Ormdl3, Osgin1, Otol1, P4ha2, Paics, Pak2, Pan3, Pcdha7, Pcgf6, Pcmtd1, Pdgfa, Pex5, Pfdn2, Phf23, Pip5k1b, Plbd1, Plekha1, Pnpla2, Poc1a, Poc5, Polr3c, Ppp1r2, Ppp2ca, Prkag2,
Prkch, Prkcsh, Proz, Ptdss2, Ptgr2, Rab22a, Rab3b, Ramp3, Rbm15b, Rc3h1, Retreg1, Rexo2, Rin2, Riox2, Rmnd1, Rnf121, Rnf167, Rnps1, Rpl18a, Rpn1, Rps19, Rps6kl1, Rundc1, Ryr1, Saa1,
Scrg1, Sec63, Setd5, Sf3a1, Sfrp2, Sgip1, Sh3kbp1, Slc25a22, Slc26a8, Slc35f5, Slc68a1, Sltm, Smg5, Smurf1, Snrnp27, Son, Sorbs2, Spryd4, Sptlc1, Srbd1, Ssu72, Stc1, Stn1, Syt4, Tax1bp1,
Tbck, Terf1, Tfcp2, Tfpt, Tgfb3, Thap2, Thoc3, Thop1, Thra, Tipin, Tm6sf1, Tmed4, Tmeff1, Tmem186, Tmem237, Tmem39b, Tmem9b, Tmlhe, Tomm6, Top3b, Lcp1, Tpp1, Trafd1, Trappc2l, Trappc5,
Trh, Trmt5, Trp53inp1, Tspan33, Ttl, Tusc2, Txn1, Ube2a, Ubxn6, UGT1A3, Uso1, Usp16, Vps37c, Vps54, Vps72, Xrcc6, Yap1, Ybx1, Zdhhc13, Zdhhc5, Zfp148, Zfp608, Zfyve1, Zmat5, Zscan21
